Organism: Homo sapiens
Source: DSigDB
Evidence: ChEMBL activity

Targets (1):
- GSTA1 (glutathione S-transferase alpha 1)

Compound: Bromosulfophthalein
